Organism: Mus musculus
Source: Enrichr library MGI Mammalian Phenotype Level 4 2024
Set type: genes associated with a phenotype
Resource: http://www.informatics.jax.org/

Genes (10):
- Mycn (Mycn proto-oncogene, bHLH transcription factor)
- Mir140 (microRNA 140)
- Pax1 (paired box 1)
- Tbx6 (T-box 6)
- Foxc1 (forkhead box C1)
- Pth (parathyroid hormone)
- Chrd (chordin)
- Spry2 (sprouty RTK signaling antagonist 2)
- Bmper (BMP-binding endothelial regulator)
- Foxc2 (forkhead box C2)

Gene set: Small Vertebral Body MP:0004670
